Organism: Drosophila melanogaster
Source: Alliance of Genome Resources curated wild-type expression

Genes expressed here (5):
- ph-p (polyhomeotic proximal): (embryonic stage 16, immunohistochemistry) PMID:28305949
- ph-d (polyhomeotic distal): (embryonic stage 16, immunohistochemistry) PMID:28305949
- neur (neuralized): (pupal stage, in situ reporter) PMID:1381943; (pupal stage, in situ reporter); 2 more
- Cirl (Calcium-independent receptor for alpha-latrotoxin): (wandering third instar larval stage, in situ reporter) PMID:25937282
- nrm (neuromusculin): (pupal stage, in situ reporter) PMID:1381943

Further genes annotated to more specific terms (8):
Ten-m TrpA1 Rh6 smid rho Rh5 sc NaCP60E

Structure: campaniform sensillum
An eo-type sensillum in which the cuticular part typically has the form of a papilla, bell or hollow cone receiving the distal process of a sensory neuron.
Identifier: FBbt:00005183
Synonyms: sensillum campaniformium
Parent terms: is a eo-type sensillum
Child terms with annotated genes: abdominal ventral campaniform sensillum vc5 (3); campaniform sensillum of leg (2); wing campaniform sensillum (5); haltere campaniform sensillum (1)
